Set: MP_AORTIC_ANEURYSM
Species: Mus musculus
Database: MSigDB 2026.2.Mm, Mammalian Phenotype Ontology
Description: a protruding sac formed by the dilation of the wall of the aorta resulting from a weakening of the vessel wall
Exact source: MP:0006278

Members (14):
- Atp7a (ATPase, copper transporting, alpha polypeptide)
- Efemp2 (epidermal growth factor-containing fibulin-like extracellular matrix protein 2)
- Fbn1 (fibrillin 1)
- Klf15 (Kruppel-like transcription factor 15)
- Lox (lysyl oxidase)
- Mrtfb (myocardin related transcription factor B)
- Mus81 (MUS81 structure-specific endonuclease subunit)
- Pkd1 (polycystin 1, transient receptor potential channel interacting)
- Tgfb2 (transforming growth factor, beta 2)
- Tgfbr1 (transforming growth factor, beta receptor I)
- Tgfbr2 (transforming growth factor, beta receptor II)
- Timp1 (tissue inhibitor of metalloproteinase 1)
- Timp3 (tissue inhibitor of metalloproteinase 3)
- Tnf (tumor necrosis factor)
